# g2/m

Organism: Homo sapiens
Source: Harmonizome dataset Phosphosite Textmining Biological Term Annotations
Set type: biological term
Association: protein-biological term associations by occurrence of biological term in abstracts of publications describing phosphosite on protein
Measurement: association by text-mining

Genes (159):
MAP2K1, MAPK7, SRC, H2AX, BCL2, NCF1, STMN1, GJA1, EEF2, MAP2K2, MARK3, FADD, UBE2A, MAP2K4, CDK2, KHDRBS3, PKN1, CDC25C, LMNB1, CAV1, KMT5A, RUNX1, MCC, MAVS, AATF,
EIF4EBP1, BORA, FHIT, EEF2K, FLCN, HSPB1, ZC3HC1, WEE1, GFAP, MED1, AKT1, CEP164, PGR, MAP9, FEN1, PAK1, DCK, AURKA, BRCA1, CETN2, NBN, UBA1, BRIP1, CDC27, SMC1A,
IL4R, NR3C1, MYOD1, TRIM28, MAPK8, PIK3C2A, PKMYT1, CDC25A, AVEN, TSC1, NDC80, TAOK3, DCLRE1C, PRKAA1, TP53, HELB, PPP1R2, SDC4, YY1, ESPL1, PPP2R5D, AURKAIP1, PTPN2, LDLRAP1, KMT2E,
NUSAP1, CREB1, KRT18, MCL1, XRCC3, NEK11, WEE2, H3C1, KRT8, TAOK1, UIMC1, ATM, ATR, RPS6, KAT5, GRK2, CHEK2, RPS6KB1, FAF1, NPM1, PPP1CA, LMNB2, RAD17, MAP2K6, TP73,
CCNB1, BAD, DCTN1, CDK11B, EIF5, EIF2AK2, PRKDC, PLK1, CCND1, GSK3B, CDK1, MAPKAPK2, CENPA, RAF1, TOP2A, CFL1, TLX1, LIG1, CHEK1, JUNB, PTEN, RUNX2, MAPK9, TTK, MAPK14,
PARN, MAPK3, CASP2, JUN, RPS3, BCL2L1, PIN1, CLIP1, FOXM1, STAT3, ATF2, MTOR, MAPK1, POLR2A, FOXO1, ABL1, ELAVL1, APP, TK1, GOLGA2, ECT2, RBBP8, ITGB1, RB1, SMAD3,
GPSM2, CDCA8, HDGF, CDC25B, TOPBP1, IREB2, DDI2, BLM, TERF1
